Organism: Caenorhabditis elegans
Source: Gene Ontology annotations
Aspect: biological process
Evidence codes: IMP mutant phenotype

Genes annotated directly (2):
- cyk-4 (Rac GTPase-activating protein 1): involved in, IMP PMID:11782313
- zen-4 (Kinesin-like protein): involved in, IMP PMID:11782313

Complexes and other annotated entities (1):
- Central spindlin complex: involved in, IMP PMID:11782313

Further genes annotated to more specific terms (10):
cls-2, hcp-2, spd-1, csc-1, cdc-14, bub-1, klp-19, hcp-1, bir-1, air-2

GO term: spindle midzone assembly
The cell cycle process in which aggregation, arrangement and bonding together of a set of components to form the spindle midzone. The spindle midzone is the area in the center of the spindle where the spindle microtubules from opposite poles overlap.
Identifier: GO:0051255
Synonyms: spindle midzone biogenesis; spindle midzone biosynthesis; spindle midzone formation
Parent terms: is a microtubule-based process; is a cell cycle process; is a cellular component assembly; part of spindle assembly
Child terms with annotated genes: mitotic spindle midzone assembly (8); meiotic spindle midzone assembly (7)
